# TGBC52TKB

Organism: Homo sapiens
Source: Enrichr library DepMap CRISPR GeneDependency CellLines 2023
Set type: genes whose CRISPR knockout reduces the fitness of a cancer cell line
Resource: https://depmap.org/

Genes (537):
HCCS, KMT2A, ADAT3, PDE12, OR6C6, UBE2O, UBE2S, VTI1B, NDUFA8, RRAGC, SAMD4B, TUBB4B, OTUD5, ELMO2, KRTAP17-1, MRPL19, KHDRBS1, MTR, TRAPPC13, BLTP1, POLR2M, DLST, MEAF6, TEFM, MRPS28,
LARS2, DPM2, MRPL48, PNPLA6, FAR1, NDUFS2, IRS2, FAM117A, POM121, SLC3A2, TNS3, PCNX3, NCKAP1, STARD7, PTMS, MRPS7, TGFBR1, CYB5R4, TAX1BP1, EAF1, RALGAPA1, VPS8, TMSB10, IRF2BP2, TRAF2,
COX6C, PPP6R3, RBSN, MAP2K5, ICMT, SCT, WBP1L, VPS54, UQCR10, CNN2, NSUN5, TUFM, JUNB, TOR2A, CD3D, BARD1, SEPTIN14, UFC1, GGN, PDCL3, BRD2, TEN1, MRPS25, RRAGA, DLD,
COA7, LTB4R, VEZT, PGM3, FOXK1, LARP4B, MPI, UBA5, PSME3, NAA38, BRK1, GPI, BCAR1, TM2D2, ETS1, ZNHIT1, NAMPT, SLC20A1, ELAVL1, MED23, NRDC, SNAI2, EPCAM, BTBD2, PDCD10,
H2AC7, LCE1B, CABIN1, PNISR, RAB5C, TGFBR3, ZNF593, ITGAV, ATXN7L3, NSMCE2, HEATR6, BMAL1, INS, USP18, TEAD4, GFM1, SLC35D2, GLS, CHTF8, MRPS9, DROSHA, MBTD1, RGPD4, PSENEN, H3C11,
CEP85, SAFB, MAEA, SLC25A38, C1QBP, MRPL58, LENG8, SIGLEC11, LIAS, NDUFB11, MRPL44, PTK2, SUZ12, TMX2, EGFR, BRPF1, DYNC1LI2, COX4I1, SLC2A1, VPS45, UFM1, MRPS27, KRTAP4-3, CPAP, PIP4K2A,
MRPL46, SETD2, HDAC8, SMARCC1, COXFA4, ELF4, RNF207, PRPF39, LAGE3, IGF1R, MMACHC, BRAT1, SRRD, PPP4R3B, RAB6A, USF2, SLC7A5, SSBP3, NUMB, GOLGA6D, VASP, CITED4, QRSL1, ALG6, DPY30,
WDR26, XPO4, CUL2, RIPK3, WWTR1, IDH3A, PRDM10, C9orf78, ZIC2, DENND2D, DNAJB6, NPB, MED15, TRIM11, USE1, COASY, PIK3CA, NDUFAF3, FLII, SEL1L, CWC25, ANKRD39, OR10A4, EIPR1, ATP5PO,
SDHA, CYC1, MICOS13, SLC38A2, EEF1E1, CNPY2, VCL, ACSL3, ALG9, TGFBRAP1, ZNF511, UBE2D4, MED10, RAPGEF1, DDA1, PIK3R4, DCTN1, NDUFA6, ALG5, NDUFB2, OSER1, FASTKD4, ALG10B, BTBD1, BET1,
MED7, NT5C, PEDS1, TEDC1, MIOS, COA3, MRPL16, PCGF1, UQCRQ, USP17L13, AGPAT2, DNAJC13, LIG1, PTTG1, ATP5MG, HNRNPR, BCS1L, SLIRP, MRPL3, MINDY2, ALG3, FBLIM1, NFE2L2, SPTSSA, TACC3,
NDUFA2, PNKP, MPV17L2, DOT1L, COX6B1, ADSS2, MZT2A, VCPIP1, TGFBR2, NDUFB8, MRPL54, SLC16A5, NASP, TRIP4, PTAR1, ZNF236, NKAPD1, FOSL1, EPG5, TSEN34, DYRK1A, RBM18, SOWAHC, MRPL40, MESD,
TPCN2, ZRANB2, BRAP, PDCD5, AXIN1, SLC33A1, KRT31, ZNF479, IP6K3, MARCHF6, MARK2, LRRC37A3, ZEB1, SPCS1, NUP42, RHOA, C19orf25, FADD, PIM3, VPS4A, ATMIN, NAF1, TRAPPC2L, DICER1, LENG1,
DET1, NDUFC1, SLC39A10, RPIA, CNOT11, PMM2, PHF23, MRPL2, RPRD1B, SDHB, TM2D3, KIAA1143, HNRNPA2B1, H2AC25, PRORP, MEMO1, SPNS1, ARID2, EHMT2, ZBTB7A, MRPL24, AIFM1, HIKESHI, PI4KB, HSF1,
RMND5A, PRKAR2A, IMPDH2, RB1CC1, MRPL9, DIDO1, VPS53, WDR73, RARS2, KLF5, HIGD2A, STK11, USP17L10, MRPL12, APC, NIPBL, KATNB1, ARHGAP11A, NFU1, TEAD1, COX10, OR51I2, MRPS2, POGZ, COG4,
COX11, AAAS, RFK, CCDC12, GOLGA8N, ITGB5, AHCYL1, BRI3, TBL1XR1, USP19, COG2, MICAL3, DDRGK1, PXN, FPGS, ASCC3, UBE2V1, UQCR11, CD151, FAM174C, CPOX, DOCK7, DHODH, RNF149, ASF1A,
MRPS30, IPO5, MRPL50, SRSF4, THOC6, TM9SF1, SULT1A1, RSRC2, ELOF1, ESCO2, RANBP1, C6orf136, PUS3, HSBP1, NCOA5, ALG12, MT2A, POLR1G, ILK, PTPN1, WDR62, SLC4A7, NONO, UFL1, COP1,
PYURF, TAF1D, PRKAR1A, MGAT1, RTRAF, CCS, TPRKB, H2BC26, SEPTIN2, PTP4A2, ZNF730, UQCC2, CIT, UBE2H, NUP35, FURIN, STN1, GLRX5, PTBP1, MARK3, CAB39, MSL1, CARM1, FOXO3B, DPM3,
ATP23, MAPK7, FZR1, MEN1, CAND1, UAP1, MRPS18B, SLC25A5, MED16, NDUFS1, DOCK5, NDUFAF6, MPDU1, ATRX, UGP2, TRUB2, NDE1, UQCC3, MRPL28, SLC31A1, KIF14, LCMT1, ENO1, CDK6, FAM50A,
HSP90AA1, GET4, GSDMA, KRAS, HEXIM1, TLN1, NFAT5, LAMTOR4, IMMT, KRTAP5-3, TRAF7, STT3A, INHBE, PRAMEF18, SEPHS2, PALB2, UXS1, LEMD2, VEZF1, CAD, ATG9A, CEBPB, HCN2, SPAG5, CAMLG,
COG7, VPS52, PCYT2, BAP1, ARPC2, AARS2, OST4, ABHD17A, ATXN10, NCOA4, RPL41, CTAGE9, MRPL1, PYM1, YWHAG, TIPRL, PKN2, MICOS10, JMJD6, UBIAD1, UMPS, FARS2, YTHDF2, COX8A, DPM1,
CS, GANAB, RTTN, MTRF1L, AURKAIP1, DERL1, C1orf122, MRPS31, DOLPP1, REV3L, UBA6, CSH2, ZFP36L1, MECOM, MED24, ATP5ME, CCDC144A, CDC25B, ZNF143, ALX3, HAPSTR1, UBE2Z, GGNBP2, ASH1L, MT1G,
POTEH, CLCC1, NDUFV2, RNF25, C3orf38, KMT5B, KLHL11, RBM33, PTCD1, H3-4, POLR3D, MAPKAP1
